positive regulation of bacterial-type flagellum assembly
Escherichia coli K-12, Gene Ontology annotations

Any process that activates or increases the frequency, rate or extent of bacterial-type flagellum assembly.

Identifier: GO:1902210
Synonyms: positive regulation of bacterial flagellum assembly; up regulation of bacterial flagellum assembly; up regulation of bacterial-type flagellum assembly; up-regulation of bacterial flagellum assembly; up-regulation of bacterial-type flagellum assembly; upregulation of bacterial flagellum assembly
Parent terms: is a positive regulation of cell projection organization; is a positive regulation of organelle assembly; is a regulation of bacterial-type flagellum assembly
Regulates: positively regulates bacterial-type flagellum assembly
Aspect: biological process
Evidence codes: IDA direct assay; IMP mutant phenotype

Genes annotated directly (3):
- bdm (biofilm-dependent modulation protein): acts upstream of or within, IMP PMID:25398323
- flhC (DNA-binding transcriptional dual regulator FlhC): involved in, IDA PMID:7961507
- flhD (DNA-binding transcriptional dual regulator FlhD): involved in, IDA PMID:7961507

Complexes and other annotated entities (1):
- FlhDC transcription factor complex: involved in, IDA PMID:7961507
